Organism: Homo sapiens
Source: DisGeNET, curated associations
Class: Mental or Behavioral Dysfunction

Associated genes (139):
- SHANK3 (SH3 and multiple ankyrin repeat domains 3): score 0.32; CTD; 1 papers
- NAGLU (N-acetyl-alpha-glucosaminidase): score 0.31; CTD; 1 papers
- SHANK2 (SH3 and multiple ankyrin repeat domains 2): score 0.31; CTD; 1 papers
- ADK (adenosine kinase): score 0.30; CTD; 1 papers
- PARP1 (poly(ADP-ribose) polymerase 1): score 0.30; CTD; 1 papers
- ADRA2B (adrenoceptor alpha 2B): score 0.30; CTD; 1 papers
- APC (APC regulator of Wnt signaling pathway): score 0.30; CTD; 1 papers
- ASCL1 (achaete-scute family bHLH transcription factor 1): score 0.30; CTD; 1 papers
- BDNF (brain derived neurotrophic factor): score 0.30; CTD; 1 papers
- CA8 (carbonic anhydrase 8 (inactive)): score 0.30; CTD; 1 papers
- CALCA (calcitonin related polypeptide alpha): score 0.30; CTD; 1 papers
- CASP2 (caspase 2): score 0.30; CTD; 1 papers
- CCNA2 (cyclin A2): score 0.30; CTD; 1 papers
- ENTPD1 (ectonucleoside triphosphate diphosphohydrolase 1): score 0.30; CTD; 1 papers
- SLC31A1 (solute carrier family 31 member 1): score 0.30; CTD; 1 papers
- DCC (DCC netrin 1 receptor): score 0.30; CTD; 1 papers
- DYNC1H1 (dynein cytoplasmic 1 heavy chain 1): score 0.30; CTD; 1 papers
- DNMT3A (DNA methyltransferase 3 alpha): score 0.30; CTD; 1 papers
- EEF1B2 (eukaryotic translation elongation factor 1 beta 2): score 0.30; CTD; 1 papers
- FASN (fatty acid synthase): score 0.30; CTD; 1 papers
- FGFR2 (fibroblast growth factor receptor 2): score 0.30; CTD; 1 papers
- FOXG1 (forkhead box G1): score 0.30; CTD; 1 papers
- FMR1 (fragile X messenger ribonucleoprotein 1): score 0.30; CTD; 2 papers
- FOLR1 (folate receptor alpha): score 0.30; CTD; 1 papers
- GAMT (guanidinoacetate N-methyltransferase): score 0.30; CTD; 1 papers
- GNAS (GNAS complex locus): score 0.30; CTD; 1 papers
- GRIN2B (glutamate ionotropic receptor NMDA type subunit 2B): score 0.30; CTD; 1 papers
- HEXA (hexosaminidase subunit alpha): score 0.30; CTD; 1 papers
- NDST1 (N-deacetylase and N-sulfotransferase 1): score 0.30; CTD; 1 papers
- INPP4A (inositol polyphosphate-4-phosphatase type I A): score 0.30; CTD; 1 papers
- KCNA2 (potassium voltage-gated channel subfamily A member 2): score 0.30; CTD; 1 papers
- LETM1 (leucine zipper and EF-hand containing transmembrane protein 1): score 0.30; CTD; 1 papers
- MCC (MCC regulator of Wnt signaling pathway): score 0.30; CTD; 1 papers
- MECP2 (methyl-CpG binding protein 2): score 0.30; CTD; 2 papers
- MEF2C (myocyte enhancer factor 2C): score 0.30; CTD; 1 papers
- NF1 (neurofibromin 1): score 0.30; CTD; 1 papers
- NTF4 (neurotrophin 4): score 0.30; CTD; 1 papers
- PAX6 (paired box 6): score 0.30; CTD; 1 papers
- PEX6 (peroxisomal biogenesis factor 6): score 0.30; CTD; 1 papers
- PMM2 (phosphomannomutase 2): score 0.30; CTD; 1 papers
- PRKCG (protein kinase C gamma): score 0.30; CTD; 1 papers
- PTEN (phosphatase and tensin homolog): score 0.30; CTD; 5 papers
- RALGDS (ral guanine nucleotide dissociation stimulator): score 0.30; CTD; 1 papers
- KDM5A (lysine demethylase 5A): score 0.30; CTD; 1 papers
- RGS7 (regulator of G protein signaling 7): score 0.30; CTD; 1 papers
- SC5D (sterol-C5-desaturase): score 0.30; CTD; 1 papers
- SCN1A (sodium voltage-gated channel alpha subunit 1): score 0.30; CTD; 1 papers
- SCN8A (sodium voltage-gated channel alpha subunit 8): score 0.30; CTD; 1 papers
- SLC2A1 (solute carrier family 2 member 1): score 0.30; CTD; 1 papers
- SURF1 (SURF1 cytochrome c oxidase assembly factor): score 0.30; CTD; 1 papers
- TAF2 (TATA-box binding protein associated factor 2): score 0.30; CTD; 1 papers
- TBCD (tubulin folding cofactor D): score 0.30; CTD; 1 papers
- TH (tyrosine hydroxylase): score 0.30; CTD; 1 papers
- VIP (vasoactive intestinal peptide): score 0.30; CTD; 1 papers
- VRK1 (VRK serine/threonine kinase 1): score 0.30; CTD; 1 papers
- YY1 (YY1 transcription factor): score 0.30; CTD; 1 papers
- ZMYM2 (zinc finger MYM-type containing 2): score 0.30; CTD; 1 papers
- ALDH5A1 (aldehyde dehydrogenase 5 family member A1): score 0.30; CTD; 1 papers
- PDHX (pyruvate dehydrogenase complex component X): score 0.30; CTD; 1 papers
- KDM5C (lysine demethylase 5C): score 0.30; CTD; 1 papers
- H3-4 (H3.4 histone, cluster member): score 0.30; CTD; 1 papers
- H4C3 (H4 clustered histone 3): score 0.30; CTD; 1 papers
- H4C2 (H4 clustered histone 2): score 0.30; CTD; 1 papers
- PRKRA (protein activator of interferon induced protein kinase EIF2AK2): score 0.30; CTD; 1 papers
- SYNGAP1 (synaptic Ras GTPase activating protein 1): score 0.30; CTD; 1 papers
- CACNA1G (calcium voltage-gated channel subunit alpha1 G): score 0.30; CTD; 1 papers
- AP4M1 (adaptor related protein complex 4 subunit mu 1): score 0.30; CTD; 1 papers
- NRXN1 (neurexin 1): score 0.30; CTD; 2 papers
- HDAC4 (histone deacetylase 4): score 0.30; CTD; 1 papers
- SRGAP3 (SLIT-ROBO Rho GTPase activating protein 3): score 0.30; CTD; 1 papers
- ZBTB40 (zinc finger and BTB domain containing 40): score 0.30; CTD; 1 papers
- FRY (FRY microtubule binding protein): score 0.30; CTD; 1 papers
- CNKSR1 (connector enhancer of kinase suppressor of Ras 1): score 0.30; CTD; 1 papers
- STAG1 (STAG1 cohesin complex component): score 0.30; CTD; 1 papers
- DEAF1 (DEAF1 transcription factor): score 0.30; CTD; 1 papers
- RAI1 (retinoic acid induced 1): score 0.30; CTD; 1 papers
- CHL1 (cell adhesion molecule L1 like): score 0.30; CTD; 1 papers
- ASCC3 (activating signal cointegrator 1 complex subunit 3): score 0.30; CTD; 1 papers
- CAPN10 (calpain 10): score 0.30; CTD; 1 papers
- ERLIN2 (ER lipid raft associated 2): score 0.30; CTD; 1 papers
- MAN1B1 (mannosidase alpha class 1B member 1): score 0.30; CTD; 1 papers
- KDM6B (lysine demethylase 6B): score 0.30; CTD; 1 papers
- CIC (capicua transcriptional repressor): score 0.30; CTD; 2 papers
- MED13L (mediator complex subunit 13L): score 0.30; CTD; 1 papers
- AP4E1 (adaptor related protein complex 4 subunit epsilon 1): score 0.30; CTD; 1 papers
- SIN3A (SIN3 transcription regulator family member A): score 0.30; CTD; 1 papers
- SETBP1 (SET binding protein 1): score 0.30; CTD; 2 papers
- KIFBP (kinesin family binding protein): score 0.30; CTD; 1 papers
- DISC1 (DISC1 scaffold protein): score 0.30; CTD; 1 papers
- SCAPER (S-phase cyclin A associated protein in the ER): score 0.30; CTD; 1 papers
- LARP7 (La ribonucleoprotein 7, transcriptional regulator): score 0.30; CTD; 1 papers
- TMCO1 (transmembrane and coiled-coil domains 1): score 0.30; CTD; 1 papers
- AHI1 (Abelson helper integration site 1): score 0.30; CTD; 1 papers
- GON4L (gon-4 like): score 0.30; CTD; 1 papers
- PHIP (PHIP subunit of CUL4-Ring ligase complex): score 0.30; CTD; 1 papers
- UBR7 (ubiquitin protein ligase E3 component n-recognin 7): score 0.30; CTD; 1 papers
- LINS1 (lines homolog 1): score 0.30; CTD; 1 papers
- BBS7 (Bardet-Biedl syndrome 7): score 0.30; CTD; 1 papers
- ELP2 (elongator acetyltransferase complex subunit 2): score 0.30; CTD; 1 papers
- ZCCHC8 (zinc finger CCHC-type containing 8): score 0.30; CTD; 1 papers
- TRMT1 (tRNA methyltransferase 1): score 0.30; CTD; 1 papers
- RABL6 (RAB, member RAS oncogene family like 6): score 0.30; CTD; 1 papers
- POLR3B (RNA polymerase III subunit B): score 0.30; CTD; 1 papers
- PECR (peroxisomal trans-2-enoyl-CoA reductase): score 0.30; CTD; 1 papers
- WDR45B (WD repeat domain 45B): score 0.30; CTD; 1 papers
- INPP5E (inositol polyphosphate-5-phosphatase E): score 0.30; CTD; 1 papers
- SNX14 (sorting nexin 14): score 0.30; CTD; 1 papers
- SLC4A10 (solute carrier family 4 member 10): score 0.30; CTD; 1 papers
- CHD8 (chromodomain helicase DNA binding protein 8): score 0.30; CTD; 1 papers
- STRA6 (signaling receptor and transporter of retinol STRA6): score 0.30; CTD; 1 papers
- NSD1 (nuclear receptor binding SET domain protein 1): score 0.30; CTD; 1 papers
- TMEM135 (transmembrane protein 135): score 0.30; CTD; 1 papers
- TSEN34 (tRNA splicing endonuclease subunit 34): score 0.30; CTD; 1 papers
- SRD5A3 (steroid 5 alpha-reductase 3): score 0.30; CTD; 1 papers
- L2HGDH (L-2-hydroxyglutarate dehydrogenase): score 0.30; CTD; 1 papers
- NAA15 (N-alpha-acetyltransferase 15, NatA auxiliary subunit): score 0.30; CTD; 1 papers
- TTI2 (TELO2 interacting protein 2): score 0.30; CTD; 1 papers
- TSEN2 (tRNA splicing endonuclease subunit 2): score 0.30; CTD; 1 papers
- COL18A1 (collagen type XVIII alpha 1 chain): score 0.30; CTD; 1 papers
- DOCK8 (dedicator of cytokinesis 8): score 0.30; CTD; 1 papers
- COQ5 (coenzyme Q5, methyltransferase): score 0.30; CTD; 1 papers
- ACBD6 (acyl-CoA binding domain containing 6): score 0.30; CTD; 1 papers
- HYCC1 (hyccin PI4KA lipid kinase complex subunit 1): score 0.30; CTD; 1 papers
- CNDP1 (carnosine dipeptidase 1): score 0.30; CTD; 2 papers
- MFSD2A (MFSD2 lysolipid transporter A, lysophospholipid): score 0.30; CTD; 1 papers
- PRRT2 (proline rich transmembrane protein 2): score 0.30; CTD; 1 papers
- C12orf57 (chromosome 12 open reading frame 57): score 0.30; CTD; 1 papers
- ZNF526 (zinc finger protein 526): score 0.30; CTD; 1 papers
- RAB39B (RAB39B, member RAS oncogene family): score 0.30; CTD; 1 papers
- ARL14EP (ARF like GTPase 14 effector protein): score 0.30; CTD; 1 papers
- METTL23 (methyltransferase 23, arginine): score 0.30; CTD; 1 papers
- UROC1 (urocanate hydratase 1): score 0.30; CTD; 1 papers
- PTCHD1 (patched domain containing 1): score 0.30; CTD; 1 papers
- CCBE1 (collagen and calcium binding EGF domains 1): score 0.30; CTD; 1 papers
- TSEN54 (tRNA splicing endonuclease subunit 54): score 0.30; CTD; 1 papers
- KANSL1 (KAT8 regulatory NSL complex subunit 1): score 0.30; CTD; 2 papers
- LAMA1 (laminin subunit alpha 1): score 0.30; CTD; 1 papers
- WDR62 (WD repeat domain 62): score 0.30; CTD; 1 papers
- KIF7 (kinesin family member 7): score 0.30; CTD; 1 papers

Disease: Profound Mental Retardation
UMLS: C0020796
